# Familial apolipoprotein A5 deficiency

Organism: Homo sapiens
Source: Orphanet rare diseases and associated genes

Associated genes (1):
- APOA5 (apolipoprotein A5): disease-causing germline mutation(s), PMID:25732519 PMID:29980054

Identifier: ORPHA:530849
Parent terms: is a Familial chylomicronemia syndrome
